Organism: Mus musculus
Source: Alliance of Genome Resources curated wild-type expression (part 1 of 3)
Aspect: anatomical structure
Further genes annotated only to more specific terms: 926

Genes expressed here (1855):
- Aadac: (TS22, RNA in situ) PMID:14681479
- Aars1: (TS22, RNA in situ) PMID:14681479
- Abcb8: (TS22, RNA in situ) PMID:14681479
- Abcc4: (TS22, RNA in situ) PMID:14681479
- Abcc9: (TS22, RNA in situ) PMID:14681479
- Abcd2: (TS22, RNA in situ) PMID:14681479
- Abcd3: (TS22, RNA in situ) PMID:14681479
- Abcf2: (TS22, RNA in situ) PMID:14681479
- Abcg1: (TS28, RT-PCR)
- Abi1 (abl interactor 1): (TS28, RT-PCR)
- Abl1: (TS22, RNA in situ) PMID:14681479
- Abracl: (TS22, RNA in situ) PMID:14681479
- Acaa1a: (TS22, RNA in situ) PMID:14681479
- Acaa2: (TS22, RNA in situ) PMID:14681479
- Acaca: (TS22, RNA in situ) PMID:14681479
- Acad8: (TS22, RNA in situ) PMID:14681479
- Acad9: (TS22, RNA in situ) PMID:14681479
- Acadl: (TS22, RNA in situ) PMID:14681479
- Acadm: (TS22, RNA in situ) PMID:14681479
- Acadsb: (TS22, RNA in situ) PMID:14681479
- Acat2: (TS22, RNA in situ) PMID:14681479
- Ace: (TS28, RT-PCR)
- Ache: (TS28, RT-PCR)
- Ackr4: (TS28, RT-PCR)
- Acly: (TS22, RNA in situ) PMID:14681479
- Aco1: (TS22, RNA in situ) PMID:17626619; (TS22, RNA in situ) PMID:14681479
- Aco2: (TS22, RNA in situ) PMID:14681479; (TS22, RNA in situ) PMID:17626619
- Acot1: (TS22, RNA in situ) PMID:14681479
- Acot2: (TS22, RNA in situ) PMID:14681479
- Acot3: (TS22, RNA in situ) PMID:14681479
- Acot7: (TS22, RNA in situ) PMID:14681479
- Acox1: (TS22, RNA in situ) PMID:14681479
- Acp1: (TS22, RNA in situ) PMID:14681479
- Acsl1: (TS22, RNA in situ) PMID:14681479
- Acsl3: (TS22, RNA in situ) PMID:14681479
- Acsl4: (TS22, RNA in situ) PMID:14681479
- Acsl5: (TS22, RNA in situ) PMID:14681479
- Acss1: (TS22, RNA in situ) PMID:14681479
- Acta1: (TS28, RT-PCR)
- Acta2: (TS25, immunohistochemistry) PMID:40651076
- Actc1: (TS22, RNA in situ) PMID:14681479
- Actr10: (TS22, RNA in situ) PMID:14681479
- Actr3: (TS28, northern) PMID:18035060
- Acvr2b: (TS25, northern) PMID:7619733; (TS24, northern) PMID:7619733; 1 more
- Acvrl1: (TS28, RT-PCR); (TS28, knock-in reporter)
- Ada: (TS28, RT-PCR)
- Adam11: (TS28, RNA in situ) PMID:12088751
- Adam21 (a disintegrin and metallopeptidase domain 21): (TS28, RT-PCR)
- Adam23: (TS27, RT-PCR) PMID:24589776; (TS28, RT-PCR) PMID:24589776
- Adamts1: (TS22, RNA in situ) PMID:14681479
- Adamts18: (TS28, RT-PCR) PMID:27638769
- Adamts4: (TS28, RT-PCR)
- Adamts5 (ADAM metallopeptidase with thrombospondin type 1 motif 5): (TS22, RNA in situ) PMID:14681479; (TS28, RT-PCR)
- Adar: (TS22, RNA in situ) PMID:14681479
- Adat1: (TS22, RNA in situ) PMID:14681479
- Adcy2: (TS22, RNA in situ) PMID:14681479
- Adcy3: (TS22, RNA in situ) PMID:14681479; (TS28, knock-in reporter); 1 more
- Adcy4: (TS28, RT-PCR)
- Adcy7: (TS28, RT-PCR)
- Adcy8: (TS22, RNA in situ) PMID:17953485; (TS22, RNA in situ) PMID:14681479
- Adgre5: (TS28, RT-PCR)
- Adgrg6: (TS28, knock-in reporter) PMID:31215653
- Adh5: (TS22, RNA in situ) PMID:14681479
- Adi1: (TS22, RNA in situ) PMID:14681479
- Adipor1: (TS28, RT-PCR)
- Adipor2: (TS28, RT-PCR)
- Adk: (TS28, RT-PCR); (TS22, RNA in situ) PMID:14681479
- Adora1: (TS28, RT-PCR)
- Adrb1: (TS28, RT-PCR)
- Adsl: (TS22, RNA in situ) PMID:14681479
- Adss2: (TS22, RNA in situ) PMID:14681479
- Aff1: (TS28, northern) PMID:16024815
- Aff4: (TS22, RNA in situ) PMID:14681479; (TS28, northern) PMID:16024815
- Ager (advanced glycosylation end product-specific receptor): (TS28, RT-PCR)
- Agpat3: (TS22, RNA in situ) PMID:14681479
- Agpat5: (TS22, RNA in situ) PMID:14681479
- Agps: (TS22, RNA in situ) PMID:14681479
- Ahcy: (TS22, RNA in situ) PMID:14681479
- Ahcyl1: (TS22, RNA in situ) PMID:14681479
- Aire: (TS22, RNA in situ) PMID:12466854
- Ak2: (TS22, RNA in situ) PMID:14681479; (TS28, RT-PCR)
- Ak3: (TS22, RNA in situ) PMID:14681479
- Ak4: (TS22, RNA in situ) PMID:14681479
- Akap8: (TS22, RNA in situ) PMID:14681479
- Akr1a1 (aldo-keto reductase family 1, member A1): (TS22, RNA in situ) PMID:14681479
- Akr1b1: (TS22, RNA in situ) PMID:14681479
- Akr1c6: (TS23, RNA in situ) PMID:21267068
- Akt1: (TS28, RT-PCR)
- Alas2: (TS28, RT-PCR)
- Aldh1a1: (TS22, RNA in situ) PMID:14681479
- Aldh1a2: (TS22, RNA in situ) PMID:14681479
- Aldh1a3 (aldehyde dehydrogenase family 1, subfamily A3): (TS28, RT-PCR) PMID:11044606; (TS22, RNA in situ) PMID:14681479
- Aldh1l1: (TS22, RNA in situ) PMID:14681479
- Aldh2: (TS22, RNA in situ) PMID:14681479
- Aldh3a2 (aldehyde dehydrogenase family 3, subfamily A2): (TS22, RNA in situ) PMID:14681479
- Aldh4a1: (TS22, RNA in situ) PMID:14681479
- Aldh7a1: (TS22, RNA in situ) PMID:14681479
- Aldh9a1: (TS22, RNA in situ) PMID:14681479
- Aldoa (aldolase A, fructose-bisphosphate): (TS22, RNA in situ) PMID:17626619; (TS22, RNA in situ) PMID:14681479
- Aldob: (TS22, RNA in situ) PMID:17626619
- Aldoc: (TS22, RNA in situ) PMID:14681479; (TS22, RNA in situ) PMID:17626619
- Alg10 (ALG10 alpha-1,2-glucosyltransferase): (TS22, RNA in situ) PMID:14681479
- Alg2: (TS22, RNA in situ) PMID:14681479
- Alg3 (ALG3 alpha-1,3- mannosyltransferase): (TS22, RNA in situ) PMID:14681479
- Alg8: (TS22, RNA in situ) PMID:14681479
- Alx4: (TS22, RNA in situ) PMID:14681479
- Amd1: (TS22, RNA in situ) PMID:14681479
- Amd2: (TS22, RNA in situ) PMID:14681479
- Amelx: (TS23, immunohistochemistry) PMID:19097165
- Amy: (TS28, RT-PCR)
- Angpt2: (TS28, RT-PCR) PMID:19164599; (TS22, RT-PCR) PMID:19164599
- Ano1: (TS22, RNA in situ) PMID:14681479
- Anp32a: (TS22, RNA in situ) PMID:14681479
- Anpep: (TS22, RNA in situ) PMID:14681479
- Anxa11 (annexin A11): (TS22, RNA in situ) PMID:14681479
- Anxa5: (TS28, RT-PCR)
- Ap2m1: (TS22, RNA in situ) PMID:14681479
- Apba2 (amyloid beta precursor protein binding family A member 2): (TS22, RNA in situ) PMID:14681479
- Apc: (TS28, RT-PCR)
- Apobec3: (TS22, RNA in situ) PMID:14681479
- Apoe (apolipoprotein E): (TS28, RT-PCR)
- App: (TS22, RNA in situ) PMID:14681479; (TS22, RNA in situ) PMID:12466854
- Aprt: (TS22, RNA in situ) PMID:14681479
- Aqp5: (TS25, immunohistochemistry) PMID:40651076; (TS22, RT-PCR) PMID:21818558; 1 more
- Arf3: (TS22, RNA in situ) PMID:14681479
- Arf6: (TS21, RNA in situ) PMID:21069828; (TS28, RNA in situ) PMID:21069828; 2 more
- Arg1: (TS28, RT-PCR)
- Arg2: (TS22, RNA in situ) PMID:14681479
- Arglu1: (TS28, RT-PCR) PMID:30698747
- Arhgap11a: (TS22, RNA in situ) PMID:14681479
- Arhgap5: (TS22, RNA in situ) PMID:17953485; (TS22, RNA in situ) PMID:14681479
- Arhgdib: (TS28, northern) PMID:7512369
- Arid1a: (TS22, RNA in situ) PMID:14681479
- Arid1b: (TS22, RNA in situ) PMID:14681479
- Art1: (TS22, RNA in situ) PMID:14681479
- Ascl2: (TS22, RNA in situ) PMID:14681479
- Asl: (TS22, RNA in situ) PMID:14681479
- Asns: (TS22, RNA in situ) PMID:14681479
- Aspa: (TS22, RNA in situ) PMID:14681479
- Asrgl1 (asparaginase like 1): (TS22, RNA in situ) PMID:14681479
- Ass1 (argininosuccinate synthetase 1): (TS22, RNA in situ) PMID:14681479
- Asxl1: (TS28, northern) PMID:16412590
- Asxl2: (TS28, northern) PMID:16412590
- Atad2: (TS28, RT-PCR) PMID:20581866
- Atf3: (TS28, RT-PCR)
- Atf5: (TS22, RNA in situ) PMID:14681479
- Atf6b: (TS22, RNA in situ) PMID:14681479
- Atf7ip: (TS24, RNA in situ) PMID:10777215
- Atm: (TS22, RNA in situ) PMID:14681479
- Atp11a: (TS25, RNA in situ) PMID:11015572; (TS28, RNA in situ) PMID:11015572
- Atp1a1: (TS22, RNA in situ) PMID:14681479
- Atp1b3: (TS22, RNA in situ) PMID:14681479
- Atp5f1a: (TS22, RNA in situ) PMID:14681479
- Atp5f1b: (TS22, RNA in situ) PMID:14681479
- Atp5f1c: (TS22, RNA in situ) PMID:14681479
- Atp5f1d: (TS22, RNA in situ) PMID:14681479
- Atp5mc1 (ATP synthase membrane subunit c locus 1): (TS22, RNA in situ) PMID:14681479
- Atp5mc3: (TS22, RNA in situ) PMID:14681479
- Atp5me: (TS22, RNA in situ) PMID:14681479
- Atp5mf: (TS22, RNA in situ) PMID:14681479
- Atp5mg: (TS22, RNA in situ) PMID:14681479
- Atp5pb: (TS22, RNA in situ) PMID:14681479
- Atp5pd: (TS22, RNA in situ) PMID:14681479
- Atp5pf: (TS22, RNA in situ) PMID:12466854; (TS22, RNA in situ) PMID:14681479
- Atp5po: (TS22, RNA in situ) PMID:12466854
- Atp6v0a1: (TS22, RNA in situ) PMID:14681479
- Atp6v0c (ATPase, H+ transporting, lysosomal V0 subunit C): (TS22, RNA in situ) PMID:14681479
- Atp6v0d1: (TS28, RT-PCR)
- Atp6v0d2: (TS22, RNA in situ) PMID:14681479
- Atp6v1a: (TS22, RNA in situ) PMID:14681479
- Atp6v1b1: (TS23, RNA in situ) PMID:21267068; (TS22, RNA in situ) PMID:14681479
- Atp6v1d (ATPase, H+ transporting, lysosomal V1 subunit D): (TS22, RNA in situ) PMID:14681479
- Atp6v1g1: (TS22, RNA in situ) PMID:14681479
- Atp7b: (TS22, RNA in situ) PMID:14681479
- Atp8a1 (ATPase phospholipid transporting 8A1): (TS28, RNA in situ) PMID:11015572; (TS22, RNA in situ) PMID:14681479; 1 more
- Atp8a2: (TS25, RNA in situ) PMID:11015572; (TS28, RNA in situ) PMID:11015572
- Atp8b1: (TS28, RNA in situ) PMID:11015572
- Atp9a: (TS28, RNA in situ) PMID:11015572; (TS25, RNA in situ) PMID:11015572
- Atp9b: (TS28, RNA in situ) PMID:11015572
- Atrx (ATRX, chromatin remodeler): (TS22, RNA in situ) PMID:14681479
- Aurkb: (TS28, RT-PCR); (TS22, RNA in situ) PMID:14681479
- Auts2: (TS22, RNA in situ) PMID:14681479
- Avpr1a (arginine vasopressin receptor 1A): (TS28, RT-PCR)
- Avpr1b: (TS28, RT-PCR)
- Axin1: (TS28, northern) PMID:9230313; (TS28, RT-PCR) PMID:9230313
- Axin2: (TS26, knock-in reporter) PMID:21806977
- Axl: (TS28, RT-PCR); (TS28, knock-in reporter)
- Azgp1: (TS28, RT-PCR)
- B3galnt1: (TS28, RT-PCR)
- B3galt2: (TS28, RT-PCR)
- B3galt5: (TS28, RT-PCR)
- B3gat2: (TS22, RNA in situ) PMID:14681479
- B3gnt2: (TS28, RT-PCR); (TS28, northern) PMID:11210191
- B3gnt3 (UDP-GlcNAc:betaGal beta-1,3-N-acetylglucosaminyltransferase 3): (TS28, RT-PCR)
- B3gnt8: (TS22, RNA in situ) PMID:14681479
- B4galt3: (TS22, RNA in situ) PMID:14681479
- B4galt6: (TS22, RNA in situ) PMID:14681479
- B4gat1: (TS22, RNA in situ) PMID:14681479
- Baalc: (TS28, immunohistochemistry) PMID:15749074
- Bace2: (TS22, RNA in situ) PMID:14681479
- Bad: (TS28, RT-PCR)
- Bag1: (TS28, RT-PCR)
- Bak1: (TS28, RT-PCR)
- Barx2: (TS22, RNA in situ) PMID:15728386
- Bax: (TS28, RT-PCR)
- BB283400: (TS28, RT-PCR) PMID:28819115
- Bcar1: (TS28, RT-PCR)
- Bcat2: (TS22, RNA in situ) PMID:14681479
- Bckdhb: (TS22, RNA in situ) PMID:14681479
- Bcl10: (TS23, RNA in situ) PMID:10187770
- Bcl2l1: (TS28, RT-PCR)
- Bcl2l2: (TS28, RT-PCR)
- Bcl6: (TS28, RT-PCR)
- Bdh1: (TS22, RNA in situ) PMID:14681479
- Bdh2: (TS22, RNA in situ) PMID:14681479
- Bdkrb1: (TS28, RT-PCR)
- Bdp1: (TS22, RNA in situ) PMID:14681479
- Bhlha15: (TS24, immunohistochemistry) PMID:15003629; (TS25, immunohistochemistry) PMID:40651076
- Bid: (TS28, RT-PCR)
- Birc5: (TS22, RNA in situ) PMID:14681479
- Bmi1: (TS22, RNA in situ) PMID:14681479
- Bmp1: (TS27, RT-PCR) PMID:12421715; (TS22, RT-PCR) PMID:12421715; 2 more
- Bmp7: (TS28, RT-PCR) PMID:12421715; (TS25, RT-PCR) PMID:12421715; 3 more
- Bmp8a: (TS28, RT-PCR)
- Bmpr1a: (TS22, RNA in situ) PMID:14681479
- Bnip3l: (TS22, RNA in situ) PMID:14681479
- Braf: (TS28, RT-PCR)
- Brca1: (TS28, RT-PCR); (TS22, RNA in situ) PMID:14681479
- Brca2: (TS28, RT-PCR)
- Brk1: (TS22, RNA in situ) PMID:20861187
- Brwd1: (TS22, RNA in situ) PMID:12466854; (TS22, RNA in situ) PMID:14681479
- Btf3: (TS22, RNA in situ) PMID:14681479
- Btf3l4: (TS22, RNA in situ) PMID:14681479
- Btg3: (TS22, RNA in situ) PMID:12466854; (TS22, RNA in situ) PMID:14681479
- Bub1: (TS22, RNA in situ) PMID:14681479
- Bub1b: (TS22, RNA in situ) PMID:14681479
- C2cd2: (TS22, RNA in situ) PMID:12466854
- Ca12: (TS22, RNA in situ) PMID:17626619; (TS22, RNA in situ) PMID:14681479
- Ca15: (TS22, RNA in situ) PMID:14681479
- Ca2 (carbonic anhydrase 2): (TS22, RNA in situ) PMID:14681479
- Ca8: (TS22, RNA in situ) PMID:14681479; (TS22, RNA in situ) PMID:17626619
- Cacna1c: (TS28, RT-PCR)
- Cacnb3: (TS28, RT-PCR)
- Cacng3: (TS28, RT-PCR)
- Cacng4: (TS28, knock-in reporter); (TS28, RT-PCR)
- Cad: (TS22, RNA in situ) PMID:14681479
- Calb2: (TS22, RNA in situ) PMID:17953485; (TS22, RNA in situ) PMID:14681479
- Calm1: (TS22, RNA in situ) PMID:14681479
- Calm2: (TS22, RNA in situ) PMID:14681479
- Calm3: (TS22, RNA in situ) PMID:14681479
- Camk2b: (TS28, RT-PCR)
- Camk2g: (TS22, RNA in situ) PMID:14681479
- Camk4 (calcium/calmodulin-dependent protein kinase IV): (TS28, RT-PCR)
- Cant1: (TS22, RNA in situ) PMID:14681479
- Capn5: (TS28, RT-PCR)
- Capn7: (TS28, RT-PCR)
- Cars1: (TS22, RNA in situ) PMID:14681479
- Cask (calcium/calmodulin dependent serine protein kinase): (TS22, RNA in situ) PMID:14681479
- Casp12: (TS28, RT-PCR); (TS28, knock-in reporter)
- Casp2: (TS28, RT-PCR)
- Cbfb: (TS22, RNA in situ) PMID:14681479
- Cbr1: (TS22, RNA in situ) PMID:12466854; (TS22, RNA in situ) PMID:14681479
- Cbr3: (TS22, RNA in situ) PMID:12466854
- Cbx1: (TS22, RNA in situ) PMID:14681479
- Cbx5: (TS22, RNA in situ) PMID:14681479
- Ccdc89: (TS28, RNase protection) PMID:14648848
- Cck: (TS28, RT-PCR)
- Ccl9: (TS28, RT-PCR)
- Ccna2: (TS22, RNA in situ) PMID:14681479; (TS28, RT-PCR)
- Ccnb1: (TS28, RT-PCR)
- Ccnd1 (cyclin D1): (TS28, RT-PCR)
- Ccnd2: (TS28, RT-PCR); (TS22, RNA in situ) PMID:14681479
- Ccndbp1: (TS28, RT-PCR)
- Ccng1 (cyclin G1): (TS28, RT-PCR)
- Ccnl2: (TS22, RNA in situ) PMID:14681479
- Ccr2: (TS28, RT-PCR)
- Ccr5: (TS28, RT-PCR)
- Ccr7: (TS28, RT-PCR)
- Ccrl2: (TS28, RT-PCR)
- Cct8: (TS22, RNA in situ) PMID:12466854
- Cd2: (TS28, RT-PCR)
- Cd22: (TS28, RT-PCR)
- Cd247: (TS28, RT-PCR)
- Cd2ap: (TS28, western) PMID:18177421; (TS28, immunohistochemistry) PMID:18177421
- Cd38: (TS28, RT-PCR); (TS22, RNA in situ) PMID:14681479
- Cd4: (TS28, RT-PCR)
- Cd40: (TS28, RT-PCR)
- Cd44: (TS28, RT-PCR)
- Cd47: (TS28, RT-PCR)
- Cd53: (TS28, RT-PCR)
- Cd55: (TS28, RT-PCR)
- Cd7: (TS28, RT-PCR)
- Cd79b: (TS28, RT-PCR)
- Cd8a: (TS28, RT-PCR)
- Cd8b1: (TS28, RT-PCR)
- Cd99 (CD99 antigen): (TS28, immunohistochemistry) PMID:15978751
- Cdc14a: (TS22, RNA in situ) PMID:14681479
- Cdc42: (TS28, RT-PCR)
- Cdc73: (TS28, western) PMID:18212049; (TS28, immunohistochemistry) PMID:18212049; 1 more
- Cdca5: (TS22, RNA in situ) PMID:14681479
- Cdca7: (TS22, RNA in situ) PMID:14681479
- Cdh1: (TS28, RT-PCR); (TS28, immunohistochemistry) PMID:8821035; 3 more
- Cdh11: (TS22, RNA in situ) PMID:14681479
- Cdh19: (TS22, RNA in situ) PMID:14681479
- Cdh2: (TS22, RNA in situ) PMID:14681479
- Cdh3 (cadherin 3): (TS22, RNA in situ) PMID:14681479
- Cdh4: (TS22, RNA in situ) PMID:14681479
- Cdh5: (TS22, RNA in situ) PMID:14681479
- Cdh6: (TS22, RNA in situ) PMID:14681479
- Cdk1: (TS22, RNA in situ) PMID:14681479
- Cdk4: (TS22, RNA in situ) PMID:14681479
- Cdk5: (TS22, RNA in situ) PMID:14681479; (TS28, RT-PCR)
- Cdkn1c: (TS22, RNA in situ) PMID:14681479; (TS28, knock-in reporter) PMID:28196404
- Cdnf: (TS28, western) PMID:17611540
- Cdr1os: (TS28, RT-PCR) PMID:29887379
- Cds1: (TS22, RNA in situ) PMID:14681479
- Cdx2: (TS28, RT-PCR)
- Ceacam1: (TS23, immunohistochemistry) PMID:8896983
- Ceacam10: (TS28, RNase protection) PMID:7744068
- Cebpb: (TS22, RNA in situ) PMID:14681479
- Cebpd: (TS28, northern) PMID:12175512
- Cebpz: (TS28, RT-PCR)
- Celsr2: (TS28, RT-PCR)
- Cenpf: (TS22, RNA in situ) PMID:14681479
- Cep250: (TS28, RT-PCR)
- Cer1: (TS28, RT-PCR)
- Cfap20: (TS28, northern) PMID:8688464
- Cfap206: (TS28, RT-PCR) PMID:32376681
- Cfap298: (TS22, RNA in situ) PMID:12466854
- Cfap410 (cilia and flagella associated protein 410): (TS22, RNA in situ) PMID:12466854; (TS22, RNA in situ) PMID:14681479
- Cftr: (TS28, northern) PMID:1377165; (TS28, RT-PCR); 1 more
- Chaf1b: (TS22, RNA in situ) PMID:12466854; (TS22, RNA in situ) PMID:14681479
- Chdh: (TS22, RNA in situ) PMID:14681479
- Chkb: (TS22, RNA in situ) PMID:14681479
- Chrd (chordin): (TS22, RNA in situ) PMID:14681479
- Chrna2: (TS28, RT-PCR)
- Chrnb2: (TS22, RNA in situ) PMID:14681479
- Chst11: (TS22, RNA in situ) PMID:14681479
- Chst2: (TS22, RNA in situ) PMID:14681479
- Chst3: (TS28, RT-PCR)
- Chsy1: (TS22, RNA in situ) PMID:14681479
- Chuk: (TS28, RT-PCR)
- Cidec: (TS28, RT-PCR)
- Cited2: (TS22, RNA in situ) PMID:14681479
- Clca2: (TS28, RT-PCR)
- Cldn10: (TS21, immunohistochemistry) PMID:34133940
- Cldn14 (claudin 14): (TS22, RNA in situ) PMID:12466854
- Cldn8: (TS22, RNA in situ) PMID:12466854; (TS22, RNA in situ) PMID:14681479
- Clgn: (TS28, RT-PCR)
- Clock: (TS22, RNA in situ) PMID:14681479
- Clybl: (TS22, RNA in situ) PMID:14681479
- Cmas: (TS22, RNA in situ) PMID:14681479
- Cmklr2: (TS28, RT-PCR) PMID:24589776; (TS27, RT-PCR) PMID:24589776
- Cnbp: (TS28, RT-PCR)
- Cnih1: (TS22, RNA in situ) PMID:14681479
- Cnih2: (TS22, RNA in situ) PMID:14681479
- Cnot1: (TS22, RNA in situ) PMID:14681479
- Cnot6: (TS22, RNA in situ) PMID:14681479
- Cnr2: (TS28, RT-PCR)
- Cntf: (TS22, RNA in situ) PMID:14681479; (TS22, RNA in situ) PMID:17953485
- Cntn1: (TS22, RNA in situ) PMID:14681479
- Coasy: (TS22, RNA in situ) PMID:14681479
- Col18a1: (TS22, RNA in situ) PMID:14681479
- Col4a1: (TS28, RT-PCR); (TS21, immunohistochemistry) PMID:34133940; 1 more
- Col6a1: (TS22, RNA in situ) PMID:14681479
- Copg1: (TS22, RNA in situ) PMID:14681479
- Cops2: (TS22, RNA in situ) PMID:14681479
- Cox10: (TS22, RNA in situ) PMID:14681479
- Cox4i1: (TS28, RT-PCR); (TS22, RNA in situ) PMID:14681479
- Cox4i2: (TS22, RNA in situ) PMID:14681479
- Cox5a: (TS22, RNA in situ) PMID:14681479
- Cox5b: (TS22, RNA in situ) PMID:14681479
- Cox5b-ps: (TS22, RNA in situ) PMID:14681479
- Cox6a1: (TS22, RNA in situ) PMID:14681479
- Cox6b1: (TS22, RNA in situ) PMID:14681479
- Cox6c (cytochrome c oxidase subunit 6C): (TS22, RNA in situ) PMID:14681479
- Cox7a2l: (TS22, RNA in situ) PMID:14681479
- Cox7b: (TS22, RNA in situ) PMID:14681479
- Cox7c: (TS22, RNA in situ) PMID:14681479
- Cox8a: (TS22, RNA in situ) PMID:14681479
- Coxfa4: (TS22, RNA in situ) PMID:14681479
- Cp: (TS28, RT-PCR)
- Cpd: (TS22, RNA in situ) PMID:14681479
- Cpt1c: (TS22, RNA in situ) PMID:14681479
- Cpt2: (TS22, RNA in situ) PMID:14681479
- Cpxm1: (TS22, RNA in situ) PMID:14681479; (TS28, northern) PMID:10073577
- Cpz: (TS22, RNA in situ) PMID:14681479
- Cr1l (complement C3b/C4b receptor 1 like): (TS28, RT-PCR)
- Crat (carnitine acetyltransferase): (TS22, RNA in situ) PMID:14681479
- Creb3l1: (TS26, RNA in situ) PMID:10350641
- Crls1: (TS22, RNA in situ) PMID:14681479
- Cryaa: (TS22, RNA in situ) PMID:12466854
- Cryzl1: (TS22, RNA in situ) PMID:14681479
- Cs: (TS22, RNA in situ) PMID:17626619; (TS22, RNA in situ) PMID:14681479
- Csf1: (TS28, RT-PCR) PMID:20504948
- Csf1r: (TS28, RT-PCR) PMID:20504948
- Csgalnact1 (chondroitin sulfate N-acetylgalactosaminyltransferase 1): (TS22, RNA in situ) PMID:14681479
- Csl: (TS22, RNA in situ) PMID:17626619; (TS22, RNA in situ) PMID:14681479
- Csnk2a1: (TS28, RT-PCR); (TS22, RNA in situ) PMID:14681479
- Csnk2a2: (TS22, RNA in situ) PMID:14681479
- Csrp1: (TS22, RNA in situ) PMID:14681479
- Cstb: (TS22, RNA in situ) PMID:14681479; (TS22, RNA in situ) PMID:12466854
- Ctcf: (TS28, RT-PCR)
- Ctnna1 (catenin alpha 1): (TS28, immunohistochemistry) PMID:8821035; (TS22, RNA in situ) PMID:14681479
- Ctnnb1: (TS28, RT-PCR); (TS22, RNA in situ) PMID:14681479; 1 more
- Ctps1: (TS22, RNA in situ) PMID:14681479
- Ctsc: (TS28, knock-in reporter); (TS28, RT-PCR)
- Cux1: (TS22, RNA in situ) PMID:14681479
- Cxcl12: (TS28, RT-PCR); (TS22, RNA in situ) PMID:14681479
- Cxcl2: (TS22, immunohistochemistry) PMID:11444905
- Cxcr3 (C-X-C motif chemokine receptor 3): (TS28, RT-PCR)
- Cyb5r1: (TS22, RNA in situ) PMID:14681479
- Cybb: (TS28, RT-PCR)
- Cyc1: (TS22, RNA in situ) PMID:14681479
- Cyp3a11: (TS22, RNA in situ) PMID:14681479
- Cyp4f13: (TS22, RNA in situ) PMID:14681479
- Cyp7b1: (TS28, RT-PCR); (TS22, RNA in situ) PMID:14681479
- D16Ertd472e: (TS22, RNA in situ) PMID:14681479
- Dact2: (TS22, RNA in situ) PMID:16881060
- Dad1 (defender against cell death 1): (TS28, RT-PCR)
- Dag1: (TS27, northern) PMID:11798066; (TS28, western) PMID:11798066; 3 more
- Dars1: (TS22, RNA in situ) PMID:14681479
- Dars2: (TS22, RNA in situ) PMID:14681479
- Dazap1: (TS22, RNA in situ) PMID:14681479
- Dbt: (TS22, RNA in situ) PMID:14681479
- Dchs1: (TS28, RT-PCR) PMID:16059920
- Dck: (TS22, RNA in situ) PMID:14681479
- Dclk2: (TS22, RNA in situ) PMID:14681479
- Dcn: (TS22, RNA in situ) PMID:14681479
- Dctd: (TS22, RNA in situ) PMID:14681479
- Ddc: (TS22, RNA in situ) PMID:14681479
- Ddost: (TS22, RNA in situ) PMID:14681479
- Ddx3x (DEAD box helicase 3, X-linked): (TS28, RT-PCR); (TS22, RNA in situ) PMID:14681479
- Ddx5 (DEAD box helicase 5): (TS22, RNA in situ) PMID:14681479
- Dgat2: (TS22, RNA in situ) PMID:14681479
- Dgcr2: (TS28, RT-PCR)
- Dgka: (TS22, RNA in situ) PMID:14681479
- Dgkg: (TS22, RNA in situ) PMID:14681479
- Dgkz (diacylglycerol kinase zeta): (TS22, RNA in situ) PMID:14681479
- Dhcr24: (TS22, RNA in situ) PMID:14681479
- Dhfr: (TS22, RNA in situ) PMID:14681479
- Dhodh: (TS22, RNA in situ) PMID:14681479
- Dhrs3: (TS22, RNA in situ) PMID:14681479
- Dicer1 (dicer 1, ribonuclease type III): (TS22, RNA in situ) PMID:14681479
- Dip2a: (TS28, knock-in reporter) PMID:26605542
- Dkk4: (TS22, RNA in situ) PMID:14681479
- Dlat (dihydrolipoamide S-acetyltransferase): (TS22, RNA in situ) PMID:14681479
- Dld: (TS22, RNA in situ) PMID:17626619; (TS22, RNA in situ) PMID:14681479
- Dlk1: (TS25, RT-PCR) PMID:12421715; (TS27, RT-PCR) PMID:12421715; 4 more
- Dlk2: (TS24, immunohistochemistry) PMID:30888503
- Dll1: (TS22, RNA in situ) PMID:14681479
- Dlst: (TS22, RNA in situ) PMID:14681479; (TS22, RNA in situ) PMID:17626619
- Dlx1: (TS22, RNA in situ) PMID:14681479
- Dlx2: (TS22, RNA in situ) PMID:14681479
- Dlx3: (TS22, RNA in situ) PMID:14681479
- Dlx5: (TS22, RNA in situ) PMID:14681479
- Dlx6: (TS22, RNA in situ) PMID:14681479
- Dmrta2: (TS22, RNA in situ) PMID:14681479
- Dnajc16: (TS22, RNA in situ) PMID:14681479
- Dnajc2: (TS28, RT-PCR)
- Dnajc3 (DnaJ heat shock protein family (Hsp40) member C3): (TS28, RT-PCR)
- Dnm2: (TS22, RNA in situ) PMID:23092955; (TS24, RNA in situ) PMID:23092955
- Dnmt1: (TS22, RNA in situ) PMID:14681479
- Dnmt3b: (TS22, RNA in situ) PMID:14681479
- Dok2: (TS28, western) PMID:10428862
- Dolpp1: (TS22, RNA in situ) PMID:14681479
- Dpf2: (TS22, RNA in situ) PMID:14681479
- Dpm1: (TS22, RNA in situ) PMID:14681479
- Dpyd (dihydropyrimidine dehydrogenase): (TS23, RNA in situ) PMID:21267068
- Drd1: (TS22, RNA in situ) PMID:14681479; (TS28, RT-PCR)
- Drd3: (TS28, RT-PCR)
- Drd4: (TS28, RT-PCR)
- Drd5: (TS28, RT-PCR)
- Drg1: (TS22, RNA in situ) PMID:14681479
- Dsc2 (desmocollin 2): (TS28, RT-PCR)
- Dstyk: (TS26, immunohistochemistry) PMID:23862974
- Dtd1: (TS22, RNA in situ) PMID:14681479
- Dtymk: (TS22, RNA in situ) PMID:14681479
- Dusp1 (dual specificity phosphatase 1): (TS22, RNA in situ) PMID:14681479
- Dusp14: (TS22, RNA in situ) PMID:14681479
- Dusp7: (TS22, RNA in situ) PMID:14681479
- Dusp9 (dual specificity phosphatase 9): (TS22, RNA in situ) PMID:14681479
- Dvl2: (TS28, RT-PCR)
- Dvl3 (dishevelled segment polarity protein 3): (TS28, RT-PCR)
- Dyrk1a: (TS22, RNA in situ) PMID:12466854
- E2f3: (TS22, RNA in situ) PMID:14681479
- E2f4: (TS22, RNA in situ) PMID:14681479
- E2f6 (E2F transcription factor 6): (TS22, RNA in situ) PMID:14681479
- Ech1: (TS22, RNA in situ) PMID:14681479
- Echdc2 (enoyl Coenzyme A hydratase domain containing 2): (TS22, RNA in situ) PMID:14681479
- Echs1: (TS22, RNA in situ) PMID:14681479
- Eci2: (TS22, RNA in situ) PMID:14681479
- Eda: (TS22, RNA in situ) PMID:12972005
- Edn1 (endothelin 1): (TS28, RT-PCR)
- Eef1a1: (TS28, RT-PCR)
- Eef1b2: (TS27, RT-PCR) PMID:24589776; (TS28, RT-PCR) PMID:24589776
- Efemp2: (TS28, knock-in reporter); (TS28, RT-PCR)
- Efna1: (TS22, RNA in situ) PMID:14681479
- Efna3: (TS22, RNA in situ) PMID:14681479
- Efna5: (TS22, RNA in situ) PMID:14681479
- Efnb3 (ephrin B3): (TS22, RNA in situ) PMID:17953485
- Efs: (TS28, RT-PCR)
- Egf: (TS28, RT-PCR) PMID:1442934; (TS28, RT-PCR); 1 more
- Ehmt1: (TS22, RNA in situ) PMID:14681479
- Ehmt2: (TS22, RNA in situ) PMID:14681479
- Ei24: (TS28, RT-PCR)
- Elavl2: (TS28, RT-PCR)
- Elf1: (TS22, RNA in situ) PMID:14681479
- Elf2: (TS22, RNA in situ) PMID:14681479
- Elk1: (TS22, RNA in situ) PMID:14681479
- Elk3 (ETS transcription factor ELK3): (TS22, RNA in situ) PMID:14681479
- Elovl5: (TS22, RNA in situ) PMID:14681479
- Elovl6: (TS22, RNA in situ) PMID:14681479
- Eml4: (TS23, RNA in situ) PMID:17196341
- En1: (TS22, RNA in situ) PMID:14681479
- Enc1 (ectodermal-neural cortex 1): (TS22, RNA in situ) PMID:14681479
- Eno1: (TS22, RNA in situ) PMID:14681479; (TS22, RNA in situ) PMID:17626619
- Eno2: (TS28, RT-PCR); (TS22, RNA in situ) PMID:14681479; 1 more
- Eno3: (TS22, RNA in situ) PMID:17626619; (TS22, RNA in situ) PMID:14681479; 1 more
- Enoph1: (TS22, RNA in situ) PMID:14681479
- Enpp1: (TS22, RNA in situ) PMID:14681479
- Enpp2: (TS22, RNA in situ) PMID:14681479
- Entpd3: (TS22, RNA in situ) PMID:14681479
- Entpd4: (TS22, RNA in situ) PMID:14681479
- Entpd6: (TS22, RNA in situ) PMID:14681479
- Epcam: (TS22, RNA in situ) PMID:14681479
- Epha2: (TS23, RNA in situ) PMID:7609620
- Epha3: (TS22, RNA in situ) PMID:14681479
- Epha7: (TS22, RNA in situ) PMID:14681479
- Ephb4: (TS28, RT-PCR)
- Ephx1: (TS22, RNA in situ) PMID:14681479
- Eprs1: (TS22, RNA in situ) PMID:14681479
- Eps15: (TS22, immunohistochemistry) PMID:10906484
- Eps15l1: (TS22, immunohistochemistry) PMID:10906484
- Eps8 (EGFR pathway substrate 8): (TS28, RT-PCR) PMID:14565974; (TS24, RNA in situ) PMID:14565974
- Eps8l1: (TS28, RT-PCR) PMID:14565974
- Eps8l2: (TS24, RNA in situ) PMID:14565974; (TS28, RT-PCR) PMID:14565974
- Eps8l3: (TS28, RT-PCR) PMID:14565974; (TS22, RNA in situ) PMID:14681479
- Erap1: (TS28, RT-PCR)
- Erbb2: (TS28, RT-PCR)
- Erbb3: (TS28, RT-PCR)
- Ereg: (TS25, immunohistochemistry) PMID:40651076
- Erg: (TS22, RNA in situ) PMID:14681479
- Erh: (TS22, RNA in situ) PMID:14681479
- Esco2: (TS22, RNA in situ) PMID:14681479
- Esd: (TS22, RNA in situ) PMID:14681479
- Espl1: (TS22, RNA in situ) PMID:14681479
- Esr1: (TS22, RNA in situ) PMID:14681479
- Esrrg: (TS28, RT-PCR)
- Etfa: (TS22, RNA in situ) PMID:14681479
- Etfb (electron transferring flavoprotein, beta polypeptide): (TS22, RNA in situ) PMID:14681479
- Etfdh: (TS22, RNA in situ) PMID:14681479
- Ets1: (TS22, RNA in situ) PMID:14681479
- Etv1: (TS23, RNA in situ) PMID:9285689
- Etv4 (ets variant 4): (TS23, RNA in situ) PMID:9285689
- Etv5: (TS23, RNA in situ) PMID:9285689; (TS28, northern) PMID:9285689
- Etv6: (TS22, RNA in situ) PMID:14681479
- Eva1c: (TS22, RNA in situ) PMID:12466854; (TS22, RNA in situ) PMID:14681479
- Ext1: (TS22, RNA in situ) PMID:14681479
- Extl3: (TS22, RNA in situ) PMID:14681479
- Eya2 (EYA transcriptional coactivator and phosphatase 2): (TS22, knock-in reporter) PMID:33715274
- Ezh2: (TS28, RT-PCR)
- Ezr: (TS28, RT-PCR); (TS22, RNA in situ) PMID:14681479
- F2r: (TS28, northern) PMID:15457341
- F2rl1 (F2R like trypsin receptor 1): (TS28, RT-PCR) PMID:20152175
- F7: (TS28, RT-PCR)
- F8: (TS28, RT-PCR)
- Fadd: (TS28, RT-PCR)
- Faf1: (TS28, RT-PCR)
- Faim2: (TS28, RT-PCR)
- Fam114a2: (TS22, RNA in situ) PMID:14681479
- Fars2: (TS22, RNA in situ) PMID:14681479
- Farsa: (TS22, RNA in situ) PMID:14681479
- Farsb: (TS22, RNA in situ) PMID:14681479
- Fas: (TS28, RT-PCR)
- Fasl: (TS28, RT-PCR)
- Fasn: (TS22, RNA in situ) PMID:14681479
- Fat1: (TS28, RT-PCR) PMID:16059920
- Fat2: (TS28, RT-PCR) PMID:16059920
- Fat4 (FAT atypical cadherin 4): (TS28, RT-PCR) PMID:16059920
- Fbp1: (TS22, RNA in situ) PMID:14681479
- Fbp2 (fructose bisphosphatase 2): (TS28, RT-PCR)
- Fdft1: (TS22, RNA in situ) PMID:14681479
- Fdps: (TS22, RNA in situ) PMID:14681479
- Fgd1: (TS28, RT-PCR)
- Fgf1: (TS22, RT-PCR) PMID:12421715; (TS27, RT-PCR) PMID:12421715; 4 more
- Fgf10: (TS22, RNA in situ) PMID:14681479; (TS22, RT-PCR) PMID:12421715; 1 more
- Fgf11: (TS22, RNA in situ) PMID:16123981; (TS22, RNA in situ) PMID:14681479
- Fgf13: (TS22, RT-PCR) PMID:12421715; (TS22, RNA in situ) PMID:14681479; 4 more
- Fgf2: (TS25, RT-PCR) PMID:12421715; (TS27, RT-PCR) PMID:12421715; 3 more
- Fgf3: (TS21, RT-PCR) PMID:12421715; (TS25, RT-PCR) PMID:12421715; 3 more
- Fgf7: (TS22, RT-PCR) PMID:12421715; (TS27, RT-PCR) PMID:12421715; 2 more
- Fgf8 (fibroblast growth factor 8): (TS21, RT-PCR) PMID:12421715; (TS22, RT-PCR) PMID:12421715
- Fgf9: (TS22, RNA in situ) PMID:14681479; (TS28, RT-PCR)
- Fgfr1: (TS25, RT-PCR) PMID:12421715; (TS22, RNA in situ) PMID:14681479; 6 more
- Fgfr2: (TS27, RT-PCR) PMID:12421715; (TS28, RT-PCR) PMID:12421715; 5 more
- Fgfr3: (TS21, RT-PCR) PMID:12421715; (TS25, RT-PCR) PMID:12421715; 3 more
- Fgfr4: (TS27, RT-PCR) PMID:12421715; (TS25, RT-PCR) PMID:12421715; 3 more
- Fh1: (TS22, RNA in situ) PMID:17626619; (TS22, RNA in situ) PMID:14681479
- Fibin: (TS28, RT-PCR) PMID:21615908
- Firre: (TS22, RNA in situ) PMID:24463464
- Fkbp3: (TS22, RNA in situ) PMID:14681479
- Fkbp5: (TS28, RT-PCR)
- Fli1 (Fli1 proto-oncogene, ETS transcription factor): (TS22, RNA in situ) PMID:12466854
- Flot2: (TS28, RT-PCR)
- Flt1: (TS28, RT-PCR)
- Fmn1: (TS28, RNase protection) PMID:2392151; (TS28, RNase protection) PMID:2392150; 3 more
- Fnta: (TS28, RT-PCR)
- Fos: (TS28, RT-PCR)
- Foxa1: (TS22, RNA in situ) PMID:14681479
- Foxa2: (TS28, immunohistochemistry) PMID:15567715
- Foxb2: (TS22, RNA in situ) PMID:14681479
- Foxd3 (forkhead box D3): (TS22, RNA in situ) PMID:14681479

Structure: salivary gland
Identifier: EMAPA:17751
Parent terms: is a oral region gland; is a exocrine gland; part of oral region
Child terms with annotated genes: salivary gland epithelium (94); salivary gland mesenchyme (43); minor salivary gland (4); salivary duct (29); major salivary gland (1123)
